Organism: Homo sapiens
Source: DisGeNET, all sources
Class: Disease or Syndrome

Score below 0.1, mostly text-mined (7):
- ACR (acrosin)
- CSF2 (colony stimulating factor 2)
- GSN (gelsolin)
- LAMC2 (laminin subunit gamma 2)
- TTR (transthyretin)
- WDHD1 (WD repeat and HMG-box DNA binding protein 1)
- SLC52A2 (solute carrier family 52 member 2)

Disease: Cranial nerve diseases
UMLS: C0010266
